Organism: Drosophila melanogaster
Source: Gene Ontology annotations
Aspect: biological process
Evidence codes: IBA biological aspect of ancestor; IDA direct assay; IEA electronic annotation; ISS sequence or structural similarity

Genes annotated directly (6):
- subdued (subdued): involved in, IDA PMID:30700552
- scramb2 (scramblase 2): involved in, IEA; IBA
- CG32579 (uncharacterized protein): involved in, IDA PMID:34107250
- scramb1 (scramblase 1): involved in, IEA; IBA
- CG6938 (uncharacterized protein): involved in, ISS PMID:34107250
- CG9084 (uncharacterized protein): involved in, IEA; IBA

Genes annotated directly: involved in, IEA (4):
- Atg9 (Autophagy-related 9)
- CG10353 (uncharacterized protein)
- CG32087 (uncharacterized protein)
- Tango5 (Transport and Golgi organization 5)

Further genes annotated to more specific terms (1):
CG18635

GO term: plasma membrane phospholipid scrambling
The movement of a population of phospholipid molecules from one leaflet of the plasma membrane bilayer to the opposite leaflet, resulting in loss of lipid asymmetry and surface exposure of phosphatidylserine (PS) and phosphatidylethanolamine (PE).
Identifier: GO:0017121
Synonyms: PL scrambling
Parent terms: is a plasma membrane organization; is a phospholipid translocation
Child terms with annotated genes: phosphatidylserine exposure on apoptotic cell surface (2)
